Brf2 (BRF2, RNA polymerase III transcription initiation factor 50kDa subunit)
Mus musculus, DoRothEA, low-confidence levels D and E

Confidence scale: A (highest, curated) to E (lowest, predicted from motifs or co-expression)

Confidence D, positive mode of regulation (342):
Cd200r4, Zfp217, Gpm6b, Cyb5b, Cmss1, Ctr9, Dcakd, Pom121l2, Msi2, Tiprl, Zcchc2, Fanci, Tfdp2, Ccm2, Tnfrsf19, Reln, Tbc1d32, Cyb5r3, Fhl2, Kctd2, Atrnl1, Trim41, Veph1, Epb41l4a, Slc20a2,
Stx16, Slc12a1, Adcy9, Unc5cl, Fyttd1, Zdhhc6, Lef1, Micu1, Dnah6, Emc4, Ubb, Farp1, Itprid2, Zfp11, Ifnar1, Fsip1, Add1, Ptpn18, Pih1d1, Utp3, Atp5f1b, Ampd3, Vps25, Dnaja1, Lmo7,
Ash2l, Gmds, Rmrp, Pnp, Ubtd2, Hbs1l, Zfp612, Cd200r3, Sav1, Prnp, Aptx, Nsg1, Cacna1a, Cldn11, Thada, Pbx1, Rpap2, Spag9, Rsl1d1, Nek1, Eif4b, Slc38a1, Ldlr, Canx, Gosr1,
Zfyve28, Pnp2, Shf, Mcat, Nek10, Pwp1, Pkd1l1, Rbms3, Zfat, Tmem248, Snrnp25, Fus, Qtrt1, Hsh2d, Ncoa6, Plcb4, Polg2, Fhod3, Gnai3, Eml2, Ctnnd2, Fyn, Slc35f5, Atxn2, Triap1,
Slc22a2, Apoc2, Abca5, Setd4, Eif2b3, Nkiras1, Emcn, Setd2, Spata7, Slco2b1, H13, Stk32b, Or52b2, Polr1a, Tmem26, Krt8, Pacs1, Rest, Timm29, Crebzf, Ccdc142, Tbrg4, Ablim1, Rpl37, Zfy1,
Nmbr, Nelfa, Zfp36l1, Rere, Ndp, Slc46a3, Clns1a, Arid3a, Dock10, Coq4, Rps6, Ap3b2, Drc11, Ganc, St8sia4, Lrrc8b, Dennd10, Dkkl1, Rangap1, Caln1, Map1lc3b, Nup153, Rubcn, Mcph1, Kremen1,
Mcoln2, Sh3rf1, Fmc1, Taf13, Thg1l, Arxes1, Tinagl1, Hemk2, Rasa3, Adk, Ccdc186, Prkdc, Sacm1l, Xpnpep3, Dock9, Fam227a, Fktn, Myo9b, Nuf2, Nagk, Arxes2, Ccdc146, Ciz1, Tln2, Sorbs2,
Ppp3ca, Pkn1, F11, Inpp5a, Birc3, Dnaaf11, Ggt5, Lin7c, Zbtb20, Rpgr, Trub2, Maml2, Zfp839, Nhlrc4, Rgs5, Cd200r2, Krr1, L3mbtl2, Sec22b, Cpq, Clhc1, Dlat, Col14a1, Slc36a1, Stn1,
Agbl5, Nav3, Tor1a, Esco1, Sult2b1, Gtf2h3, Kat14, Hdac4, Rab10, Sgip1, Rpph1, Prkch, Anp32e, Mboat2, Ercc1, Entpd4b, Hdhd2, Dok5, Otogl, Wdr74, Erp44, Bora, Usp4, Eif1, Tsfm,
Srp54b, Sike1, Srsf7, Srp54c, Rny3, Gatc, Col1a2, Parp2, Fgr, Gprasp3, Anxa10, Traf2, Kif13a, Prrc2b, Spns1, Eif2b1, Pdzrn3, Saysd1, Pigq, Id1, Skic8, Rps13, Arsb, Ubc, Gtf3c2,
Zfp30, Unk, Ifrd1, Scaper, Adamtsl1, Mical2, Nup85, Srp54a, Cavin2, Ndufs7, Btf3, Cops8, Stk10, Trappc9, Eml5, Grin1, Ppp1r3c, Pld1, Serpine1, Lamtor5, Txndc15, Srsf2, Vim, Dcaf6, Zfy2,
Tmco2, Dazap2, Cyp2c55, Mir431, Amdhd1, Uqcc1, Eps8, Kif20b, Slc8a1, Dpy30, Rab40b, Tank, Trip4, Folr1, Sash1, Rho, Cd200r1, Cds1, Unkl, Entpd4, Exosc5, Stag3, Colgalt1, Nav1, Rapgef5,
Hps5, Map1b, Noazfp, Pllp, Arrdc5, Gosr2, R3hdm2, Matn2, Septin7, Fer, Map1s, Egln3, Mppe1, Cdkn1a, Fam53a, Eif2ak4, Prmt5, Eml1, Rpap1, Meikin, Stk16, Mat2a, Pdcd2, Kmt2a, Vps26a,
Prpf31, Krt18, Rp1, Or13g1, Gdpgp1, Lgals8, Sod1, Rny1, Rab11a, Insr, Psmb2, Hycc2, Thumpd3, Tomm22, Kctd17, Cnksr3, Limd1
